Organism: Homo sapiens
Source: MSigDB 2026.2.Hs, GO biological process

Members (27):
- ADGRB1 (adhesion G protein-coupled receptor B1)
- C2 (complement C2)
- C3 (complement C3)
- C4A (complement C4A (Chido/Rodgers blood group))
- C4B (complement C4B (Chido/Rodgers blood group))
- C4BPA (complement component 4 binding protein alpha)
- C4BPB (complement component 4 binding protein beta)
- CFB (complement factor B)
- CFP (complement factor properdin)
- CLEC7A (C-type lectin domain containing 7A)
- COLEC10 (collectin subfamily member 10)
- COLEC11 (collectin subfamily member 11)
- COLEC12 (collectin subfamily member 12)
- CRP (C-reactive protein)
- FCN1 (ficolin 1)
- FCN2 (ficolin 2)
- FCN3 (ficolin 3)
- GZMK (granzyme K)
- LBP (lipopolysaccharide binding protein)
- MASP1 (MBL associated serine protease 1)
- MASP2 (MBL associated serine protease 2)
- MBL2 (mannose binding lectin 2)
- MYO18A (myosin XVIIIA)
- PLA2G5 (phospholipase A2 group V)
- SCARB1 (scavenger receptor class B member 1)
- SFTPA1 (surfactant protein A1)
- TREM2 (triggering receptor expressed on myeloid cells 2)

Set: GOBP_PHAGOCYTOSIS_RECOGNITION
phagocytosis, recognition
Exact source: GO:0006910
